# Nasal polyposis

Organism: Homo sapiens
Source: Human Phenotype Ontology gene annotations

Polypoidal masses arising mainly from the mucous membranes of the nose and paranasal sinuses. They are freely movable and nontender overgrowths of the mucosa that frequently accompany allergic rhinitis.

Genes with this phenotype in their diseases (82):
- AIRE (autoimmune regulator): autoimmune polyendocrine syndrome type 1 (OMIM:240300, 1/9)
- BRWD1 (bromodomain and WD repeat domain containing 1): Primary ciliary dyskinesia (ORPHA:244, frequent)
- CCDC39 (coiled-coil domain 39 molecular ruler complex subunit): Primary ciliary dyskinesia (ORPHA:244, frequent)
- CCDC40 (coiled-coil domain 40 molecular ruler complex subunit): Primary ciliary dyskinesia (ORPHA:244, frequent); primary ciliary dyskinesia 15 (OMIM:613808, 4/34)
- CCNO (cyclin O): Primary ciliary dyskinesia (ORPHA:244, frequent)
- CEACAM3 (CEA cell adhesion molecule 3): Cystic fibrosis (ORPHA:586, very rare)
- CEACAM6 (CEA cell adhesion molecule 6): Cystic fibrosis (ORPHA:586, very rare)
- CFAP221 (cilia and flagella associated protein 221): Primary ciliary dyskinesia (ORPHA:244, frequent)
- CFAP298 (cilia and flagella associated protein 298): Primary ciliary dyskinesia (ORPHA:244, frequent)
- CFAP300 (cilia and flagella associated protein 300): Primary ciliary dyskinesia (ORPHA:244, frequent)
- CFAP74 (cilia and flagella associated protein 74): Primary ciliary dyskinesia (ORPHA:244, frequent); ciliary dyskinesia, primary, 49, without situs inversus (OMIM:620197)
- CFTR (CF transmembrane conductance regulator): cystic fibrosis (OMIM:219700, 1/21); Cystic fibrosis (ORPHA:586, very rare)
- CLCA4 (chloride channel accessory 4): Cystic fibrosis (ORPHA:586, very rare)
- CLXN (calaxin): Primary ciliary dyskinesia (ORPHA:244, frequent)
- DAW1 (dynein assembly factor with WD repeats 1): Primary ciliary dyskinesia (ORPHA:244, frequent)
- DCTN4 (dynactin subunit 4): Cystic fibrosis (ORPHA:586, very rare)
- DNAAF1 (dynein axonemal assembly factor 1): Primary ciliary dyskinesia (ORPHA:244, frequent)
- DNAAF11 (dynein axonemal assembly factor 11): Primary ciliary dyskinesia (ORPHA:244, frequent); primary ciliary dyskinesia 19 (OMIM:614935, 2/6)
- DNAAF19 (dynein axonemal assembly factor 19): Primary ciliary dyskinesia (ORPHA:244, frequent)
- DNAAF2 (dynein axonemal assembly factor 2): Primary ciliary dyskinesia (ORPHA:244, frequent)
- DNAAF3 (dynein axonemal assembly factor 3): Primary ciliary dyskinesia (ORPHA:244, frequent); primary ciliary dyskinesia 2 (OMIM:606763)
- DNAAF4 (dynein axonemal assembly factor 4): Primary ciliary dyskinesia (ORPHA:244, frequent)
- DNAAF5 (dynein axonemal assembly factor 5): Primary ciliary dyskinesia (ORPHA:244, frequent)
- DNAAF6 (dynein axonemal assembly factor 6): Primary ciliary dyskinesia (ORPHA:244, frequent)
- DNAH1 (dynein axonemal heavy chain 1): Primary ciliary dyskinesia (ORPHA:244, frequent)
- DNAH11 (dynein axonemal heavy chain 11): Primary ciliary dyskinesia (ORPHA:244, frequent)
- DNAH5 (dynein axonemal heavy chain 5): Primary ciliary dyskinesia (ORPHA:244, frequent)
- DNAH7 (dynein axonemal heavy chain 7): Primary ciliary dyskinesia (ORPHA:244, frequent)
- DNAH9 (dynein axonemal heavy chain 9): Primary ciliary dyskinesia (ORPHA:244, frequent)
- DNAI1 (dynein axonemal intermediate chain 1): primary ciliary dyskinesia 1 (OMIM:244400); Primary ciliary dyskinesia (ORPHA:244, frequent)
- DNAI2 (dynein axonemal intermediate chain 2): Primary ciliary dyskinesia (ORPHA:244, frequent)
- DNAJB13 (DnaJ heat shock protein family (Hsp40) member B13): Primary ciliary dyskinesia (ORPHA:244, frequent)
- DNAL1 (dynein axonemal light chain 1): Primary ciliary dyskinesia (ORPHA:244, frequent)
- DRC1 (dynein regulatory complex subunit 1): Primary ciliary dyskinesia (ORPHA:244, frequent)
- DRC2 (dynein regulatory complex subunit 2): Primary ciliary dyskinesia (ORPHA:244, frequent)
- DRC4 (dynein regulatory complex subunit 4): Primary ciliary dyskinesia (ORPHA:244, frequent)
- ECM1 (extracellular matrix protein 1): Lipoid proteinosis (ORPHA:530, occasional)
- EDNRA (endothelin receptor type A): Cystic fibrosis (ORPHA:586, very rare)
- FCGR2A (Fc gamma receptor IIa): cystic fibrosis (OMIM:219700, 1/21)
- FOXJ1 (forkhead box J1): Primary ciliary dyskinesia (ORPHA:244, frequent)
- GAS2L2 (growth arrest specific 2 like 2): Primary ciliary dyskinesia (ORPHA:244, frequent)
- GCLC (glutamate-cysteine ligase catalytic subunit): Cystic fibrosis (ORPHA:586, very rare)
- GSTM3 (glutathione S-transferase mu 3): Cystic fibrosis (ORPHA:586, very rare)
- HFE (homeostatic iron regulator): Cystic fibrosis (ORPHA:586, very rare)
- HMOX1 (heme oxygenase 1): Cystic fibrosis (ORPHA:586, very rare)
- HYDIN (HYDIN axonemal central pair apparatus protein): Primary ciliary dyskinesia (ORPHA:244, frequent); primary ciliary dyskinesia 5 (OMIM:608647)
- KCNN4 (potassium calcium-activated channel subfamily N member 4): Cystic fibrosis (ORPHA:586, very rare)
- LRRC56 (leucine rich repeat containing 56): Primary ciliary dyskinesia (ORPHA:244, frequent)
- MCIDAS (multiciliate differentiation and DNA synthesis associated cell cycle protein): Primary ciliary dyskinesia (ORPHA:244, frequent); ciliary dyskinesia, primary, 42 (OMIM:618695)
- MIF (macrophage migration inhibitory factor): Cystic fibrosis (ORPHA:586, very rare)
- NEK10 (NIMA related kinase 10): Primary ciliary dyskinesia (ORPHA:244, frequent)
- NME5 (NME/NM23 family member 5): Primary ciliary dyskinesia (ORPHA:244, frequent)
- NME8 (NME/NM23 family member 8): Primary ciliary dyskinesia (ORPHA:244, frequent)
- ODAD1 (outer dynein arm docking complex subunit 1): Primary ciliary dyskinesia (ORPHA:244, frequent)
- ODAD2 (outer dynein arm docking complex subunit 2): Primary ciliary dyskinesia (ORPHA:244, frequent)
- ODAD3 (outer dynein arm docking complex subunit 3): Primary ciliary dyskinesia (ORPHA:244, frequent); primary ciliary dyskinesia 30 (OMIM:616037)
- ODAD4 (outer dynein arm docking complex subunit 4): primary ciliary dyskinesia 35 (OMIM:617092, 3/3); Primary ciliary dyskinesia (ORPHA:244, frequent)
- OFD1 (OFD1 centriole and centriolar satellite protein): Primary ciliary dyskinesia (ORPHA:244, frequent)
- PTGER2 (prostaglandin E receptor 2): asthma, nasal polyps, and aspirin intolerance (OMIM:208550)
- RPGR (retinitis pigmentosa GTPase regulator): Primary ciliary dyskinesia (ORPHA:244, frequent)
- RSPH1 (radial spoke head component 1): Primary ciliary dyskinesia (ORPHA:244, frequent)
- RSPH3 (radial spoke head 3): Primary ciliary dyskinesia (ORPHA:244, frequent)
- RSPH4A (radial spoke head component 4A): Primary ciliary dyskinesia (ORPHA:244, frequent)
- RSPH9 (radial spoke head component 9): Primary ciliary dyskinesia (ORPHA:244, frequent)
- SERPINA1 (serpin family A member 1): Cystic fibrosis (ORPHA:586, very rare)
- SLC11A1 (solute carrier family 11 member 1): Cystic fibrosis (ORPHA:586, very rare)
- SLC26A9 (solute carrier family 26 member 9): Cystic fibrosis (ORPHA:586, very rare)
- SLC6A14 (solute carrier family 6 member 14): Cystic fibrosis (ORPHA:586, very rare)
- SLC9A3 (solute carrier family 9 member A3): Cystic fibrosis (ORPHA:586, very rare)
- SPAG1 (sperm associated antigen 1): Primary ciliary dyskinesia (ORPHA:244, frequent)
- SPEF2 (sperm flagellar and cilia associated 2): Primary ciliary dyskinesia (ORPHA:244, frequent)
- STK11 (serine/threonine kinase 11): Peutz-Jeghers syndrome (OMIM:175200); Peutz-Jeghers syndrome (ORPHA:2869, occasional)
- STK36 (serine/threonine kinase 36): Primary ciliary dyskinesia (ORPHA:244, frequent)
- STX1A (syntaxin 1A): Cystic fibrosis (ORPHA:586, very rare)
- TAP1 (transporter 1, ATP binding cassette subfamily B member): MHC class I deficiency 1 (OMIM:604571)
- TAP2 (transporter 2, ATP binding cassette subfamily B member): MHC CLASS I DEFICIENCY 2 (OMIM:620813, 2/3)
- TBX21 (T-box transcription factor 21): asthma, nasal polyps, and aspirin intolerance (OMIM:208550)
- TGFB1 (transforming growth factor beta 1): cystic fibrosis (OMIM:219700, 1/21); Cystic fibrosis (ORPHA:586, very rare)
- TTC12 (tetratricopeptide repeat domain 12): Primary ciliary dyskinesia (ORPHA:244, frequent)
- UNC119 (unc-119 lipid binding chaperone): idiopathic CD4 lymphocytopenia (OMIM:615518, 1/3)
- WFDC2 (WAP four-disulfide core domain 2): bronchiectasis and nasal polyposis (OMIM:620984, 11/11)
- ZMYND10 (zinc finger MYND-type containing 10): Primary ciliary dyskinesia (ORPHA:244, frequent); primary ciliary dyskinesia 22 (OMIM:615444, 1/10)

Identifier: HP:0100582
Synonyms: Nasal polyps; Polyposis nasi; Polyps of nose
Parent terms: is a Abnormal nasal mucosa morphology
